Organism: Homo sapiens
Source: miEAA, NPInter mature

microRNAs (26):
hsa-miR-6893-3p, hsa-miR-3118, hsa-miR-299-3p, hsa-miR-132-3p, hsa-miR-33b-3p, hsa-miR-372-3p, hsa-miR-5590-3p, hsa-miR-212-5p, hsa-miR-129-5p, hsa-miR-370-3p, hsa-miR-217-5p, hsa-miR-30b-3p, hsa-miR-365b-3p, hsa-miR-19b-1-5p, hsa-miR-365a-3p, hsa-miR-1197, hsa-miR-30d-3p, hsa-miR-192-3p, hsa-miR-323a-3p, hsa-miR-33a-3p, hsa-miR-373-3p, hsa-miR-340-5p, hsa-miR-382-5p, hsa-miR-215-5p, hsa-miR-30e-3p,
hsa-miR-590-3p

microRNA set: NONHSAG029887
